Organism: Mus musculus
Source: Alliance of Genome Resources disease annotations
Evidence codes: IEA electronic annotation

Associated genes (1):
- Itpr3 (inositol 1,4,5-triphosphate receptor 3): implicated via orthology, IEA based on ITPR3 (Hsa)

Disease: immunodeficiency 133
A primary immunodeficiency disease that is characterized immunodeficiency manifest as combined immunodeficiency (CID) or common variable immunodeficiency (CVID) and features of ectodermal dysplasia, notably dysmorphic conical incisors and sparse hair, and that has material basis in heterozygous mutation in the ITPR3 gene on chromosome 6p21.
Identifier: DOID:0061096
Synonyms: IMD133; Immunodeficiency 133 with autoimmunity and autoinflammation; immunodeficiency 133 with ectodermal dysplasia with or without peripheral neuropathy
Parent terms: is a autosomal dominant disease; is a primary immunodeficiency disease
